Organism: Homo sapiens
Source: Enrichr library Rummagene transcription factors
Set type: gene sets mined from supplementary tables of open-access papers
Resource: https://rummagene.com/

Genes (704):
ABAT, ABCB9, ABCC5, ABTB2, ACAT2, ACOD1, ACOX2, ADA, ADAM19, ADD3, ADGRG2, ADRA2B, AFAP1L1, AICDA, AIM2, AK1, AKAP5, AKAP7, AKR7A2, AKR7A3, AKR7L, ALCAM, ALDH1L2, AMDHD1, AMIGO1,
ANGPT4, ANKRD63, ANXA9, APOBEC3B, APOBEC3D, APOBEC3F, APOBEC3G, APOBEC3H, APOL1, APOL2, APOL3, APOL4, APOL6, APOO, ARHGAP27, ARHGEF10L, ARHGEF17, ARHGEF9, ARL3, ARMC9, ASB1, ASCL2, ASRGL1, ASS1, ATF5,
ATP10A, ATP1B2, ATP23, ATP8A1, ATP9A, AXL, B3GLCT, B3GNT7, B4GALT1, B4GALT5, B4GAT1, BAALC, BATF, BATF2, BAZ1A, BCAR3, BCL2L12, BCORL1, BICDL1, BLZF1, BMP6, BRIP1, BTD, BTG1, C5,
CALCOCO1, CALHM1, CALHM6, CAMK1, CAMK1D, CAMK2B, CAMK2G, CAPN5, CASS4, CCDC106, CCDC85B, CCDC88C, CCL1, CCL15, CCL18, CCL2, CCL20, CCL23, CCL3, CCL3L1, CCL3L3, CCL4, CCL4L1, CCL4L2, CCL5,
CCL7, CCL8, CCNA1, CCND2, CCNG2, CCR5, CCR7, CD14, CD180, CD274, CD300LB, CD38, CD40, CD44, CD70, CD80, CDC42EP2, CDC6, CEBPD, CEMIP2, CEP170B, CGAS, CHD4, CHST13, CIITA,
CKB, CLEC10A, CLEC4A, CLEC4D, CLEC7A, CLIP2, CLSTN3, CMKLR1, CMPK2, CMTM8, CMTR1, CNP, CORO1A, CPEB1, CSGALNACT1, CSRNP1, CTDSPL, CXCL1, CXCL10, CXCL11, CXCL2, CXCL3, CXCL9, CYFIP2, CYGB,
CYP7B1, CYREN, CYSLTR1, DAAM1, DAPL1, DBN1, DBP, DCLK2, DCUN1D4, DDT, DDTL, DDX60, DENND11, DENND5A, DEPDC7, DHRS11, DHX58, DIXDC1, DLG4, DLX3, DNAAF1, DOCK4, DSCC1, DTX3L, DYNLT1,
DYNLT4, E2F1, EBI3, EEF1E1, EIF2AK2, EIF4EBP1, ELF4, ELMO1, ELOVL7, ENC1, ENDOD1, ENPP2, EPHB2, EPHB6, EPSTI1, ERCC2, ETNK2, ETS2, FA2H, FAM117A, FAM124A, FAM131B, FAM43A, FAM81A, FBXO6,
FCHO1, FDXR, FGD2, FGFR1, FGFRL1, FHL1, FITM2, FNBP1L, FOS, FOXO1, FOXO4, FOXRED2, G0S2, GADD45B, GATM, GBP1, GBP2, GBP3, GBP5, GCH1, GCNT4, GIMAP1, GIMAP6, GIMAP7, GIMAP8,
GINS2, GLYCTK, GMPR, GNG7, GP1BA, GPAM, GPATCH11, GPC3, GPER1, GPR132, GPR34, GPT2, GTPBP1, GUCY1A1, GYPC, GZMB, GZMH, HAPLN3, HCAR2, HCAR3, HELZ2, HERC6, HES6, HESX1, HILPDA,
HIRA, HIVEP2, HIVEP3, HLA-DOB, HLTF, HMOX1, HPGD, HS3ST3B1, HS6ST1, HSD11B1, HSD17B8, HSH2D, HSPA1A, HSPBAP1, HSPG2, IDO1, IFI27, IFI27L1, IFI27L2, IFI35, IFI44, IFI44L, IFIH1, IFIT1, IFIT1B,
IFIT2, IFIT3, IFITM1, IFITM2, IFITM3, IFTAP, IGF1R, IGFBP4, IGSF8, IL10RA, IL12B, IL15, IL15RA, IL1A, IL1B, IL1R1, IL1RN, IL21R, IL23A, IL27, IL27RA, IL4I1, IL6, IL7, IL7R,
IMPA2, INHBA, INKA1, IRAG2, IRF1, IRF7, ISG15, ISG20, ISM1, ITGA3, ITGB7, ITGB8, JADE2, JAK2, JAK3, JAML, KCNA2, KCNF1, KDR, KIAA0040, KLHL30, KLHL32, KLRB1, KPTN, LAD1,
LAMB3, LAMP3, LAP3, LAYN, LGALS3BP, LGR4, LHFPL6, LIF, LILRA1, LILRA2, LILRA3, LILRA4, LILRA6, LILRB1, LILRB2, LILRB5, LIMD2, LRGUK, LRRC3, LTB, LYN, LYRM4, LYRM7, LYSMD2, M1AP,
MACC1, MAF, MAFB, MAP1A, MAP6D1, MARCKS, MARCKSL1, MBNL3, MCM2, MCM6, MCM7, MCOLN2, ME1, MED20, MEFV, MEGF9, MEX3B, MEX3D, MICA, MICB, MMD, MPP7, MPZ, MRTFB, MSH2,
MT1X, MT2A, MTARC1, MTMR1, MTURN, MVB12B, MX1, MX2, MXI1, MYCL, MYCLP1, MYO1G, MYO6, MYOZ1, NAMPT, NCF1, NCF1B, NCF1C, NDP, NDRG2, NECTIN1, NECTIN2, NEDD9, NEURL3, NFATC2,
NFIX, NHERF1, NHERF2, NIBAN1, NINJ1, NIPAL4, NIPSNAP1, NISCH, NLRC5, NMI, NMRK2, NOXA1, NR4A3, NRCAM, NT5C3A, NT5DC2, NT5M, NUB1, NUDT7, NUMBL, OAS1, OAS2, OAS3, OASL, OCEL1,
OCSTAMP, OGFRL1, OPRL1, ORAI2, OSGEPL1, OTOF, OVOL1, P2RX7, P2RY13, PANX1, PAQR5, PARP10, PARP14, PARP9, PCARE, PCNA, PDCD4, PDE4B, PDGFC, PDGFRL, PDK2, PELI3, PFKFB2, PGM2L1, PHACTR1,
PHACTR4, PHF11, PHLPP1, PHOSPHO1, PIK3C2B, PITX1, PKD1L1, PKIG, PKP4, PLA1A, PLCG1, PLS1, PLSCR1, PML, PNPLA3, PNPT1, PODXL, POLD1, PPA1, PPIP5K1, PPM1K, PPM1L, PPP1R13B, PPP3CA, PRAG1,
PRF1, PSMA6, PSMB9, PSME2, PSTPIP2, PTGS2, PYCARD, PYGL, RAB23, RAB33A, RAB3D, RAB40A, RAB40AL, RAB40B, RADX, RAP1GAP, RAP2C, RARRES1, RASL11B, RBM4B, RCN1, RCSD1, RDH10, REC8, REEP1,
REEP6, RGL3, RGS18, RGS2, RHCG, RHOBTB1, RIGI, RIPOR2, RNF125, RNF128, RNF19B, RNF213, RPA1, RPL39L, RSAD2, RTCB, RTP4, RUBCN, SAC3D1, SAMD9L, SAMSN1, SCAMP5, SCIMP, SCN1B, SDC1,
SDHAF3, SDS, SECTM1, SEMA3C, SEMA4D, SERPINB9, SERPINE2, SERPING1, SFXN2, SGMS2, SGPP2, SH2D3C, SHFL, SHMT1, SIGIRR, SIGLEC1, SIGLEC24P, SIGLECL1, SIT1, SKIL, SLA, SLAMF1, SLAMF7, SLC16A10, SLC19A1,
SLC1A2, SLC25A27, SLC25A28, SLC25A29, SLC30A3, SLC35D4, SLC38A1, SLC39A10, SLC43A2, SLC43A3, SLC45A3, SLC46A3, SLC4A11, SLC6A7, SLC9A9, SLCO4C1, SLFN11, SLFN12, SLFN12L, SLFN13, SLFN5, SLITRK4, SMTNL1, SOCS1, SOCS3,
SORBS1, SP100, SP110, SP140, SP140L, SPAG1, SPATC1L, SPTBN2, SRGAP2, SSB, SSX2IP, STAC2, STAP1, STAT1, STAT2, STAT4, STAU2, STK26, STOML1, STX11, STXBP1, SWSAP1, SYP, SYPL2, SYTL1,
TACSTD2, TAGAP, TAP1, TAP2, TBC1D10C, TBC1D4, TCF19, TCF4, TDRD7, TDRD9, TFPI2, TGFBR1, TGFBR2, THADA, THYN1, TIFAB, TIMP3, TK1, TLDC2, TLR7, TMCC2, TMEM106A, TMEM117, TMEM121B, TMEM131L,
TMEM132A, TMEM14A, TMEM151A, TMEM156, TMEM170B, TMEM191B, TMEM191C, TMEM236, TMEM255A, TMEM268, TMEM52, TMEM71, TMEM97, TNF, TNFAIP2, TNFAIP6, TNFRSF10A, TNFRSF10B, TNFRSF10C, TNFRSF10D, TNFRSF18, TNFRSF9, TNFSF10, TNFSF13B, TNFSF15,
TNIP1, TNIP3, TOR1B, TPM2, TRAF3IP3, TRAFD1, TRIM14, TRIM25, TRIM26, TRIM31, TRIM32, TRIM54, TSPAN17, TXLNB, TXNRD3, TYMP, UBE2L6, UBE2T, UCHL3, UCP3, UNC93B1, USP18, USP41P, USP49, VAMP5,
VAV3, VCL, VSTM2L, VWCE, WARS1, WDR62, WDR76, WIPF3, WTAP, XAF1, XRN1, XYLT1, YPEL3, YPEL4, ZBED3, ZBP1, ZBTB46, ZC2HC1A, ZC3H12A, ZCCHC24, ZHX2, ZMYM3, ZNF136, ZNF219, ZNF367,
ZNF395, ZNF516, ZP3, ZSCAN21

Set: PMC7780220-12943 2020 1301 MOESM8 ESM.xlsx-Fig 3A RNA-seq DEGs-Summary 701 LPS-induced DEGs 361 THZ1-sensitive DEGs In Blue Of Macrophages IRF6
Study: PMC7780220
